DIOXYBENZONE
Homo sapiens, Probes & Drugs

Targets (15):
- ADORA3 (adenosine A3 receptor): biochemical pActivity 5.0
- ADRA1A (adrenoceptor alpha 1A): cellular pActivity 4.72
- ALOX15 (arachidonate 15-lipoxygenase): biochemical pActivity 4.6
- AR (androgen receptor): biochemical pActivity 5.01
- CHRM1 (cholinergic receptor muscarinic 1): cellular pActivity 5.02
- CYP1A2 (cytochrome P450 family 1 subfamily A member 2): biochemical pActivity 7.2
- CYP2C19 (cytochrome P450 family 2 subfamily C member 19): biochemical pActivity 6.1
- CYP3A4 (cytochrome P450 family 3 subfamily A member 4): biochemical pActivity 4.4
- HIF1A (hypoxia inducible factor 1 subunit alpha): biochemical pActivity 5.3
- HPGD (15-hydroxyprostaglandin dehydrogenase): biochemical pActivity 6.0
- LMNA (lamin A/C): biochemical pActivity 4.85
- PGR (progesterone receptor): biochemical pActivity 4.55
- SHBG (sex hormone binding globulin): binding agent
- SLC6A2 (solute carrier family 6 member 2): biochemical pActivity 4.59
- TBXA2R (thromboxane A2 receptor): cellular pActivity 4.81
